Transcription factor: CDX2 (caudal type homeobox 2)
Species: Homo sapiens
Database: ChEA3 tissue library, liver
Content: genes co-expressed with the factor in samples of this tissue

Co-expressed genes (300):
HEPH, SPINT1, STX3, GOLM1, HEPACAM2, SYT6, TYRO3, ITM2C, ZG16, MEP1A, DUOX2, CIB2, PARM1, AFP, BMP2, PKDCC, CKB, SYTL5, LAMA1, IGSF3, RPRM, CYMP, CDS1, CASK, EPCAM,
PLEKHH1, GPC3, ISX, FLRT3, PDE9A, NEU1, IHH, CLDN6, SALL4, DNASE1, LRRC1, HNRNPA1P27, HS6ST2, CMTM4, F2RL1, SLC1A3, OCLN, AK4, CTSV, MYO3A, PWWP3B, ENTREP2, EDA, PDIA6, GUCY2C,
F11R, MOSPD1, ESRP1, HSP90B1, ZNF614, ATP1A1, MS4A18, AC078899.3, RAB15, PDIA3, COL4A6, ZNF204P, MORF4L2, VANGL2, PLEKHG6, NEDD4L, COL4A5, H2AP, NLRP2, PDIA4, CFC1, IL36G, MAGED1, LGI4, APLP2,
ZNF761, PGF, SPINK1, GRIP1, S100A13, MAGED4B, SMIM10L2A, HAVCR1, GFPT1, DUSP13B, NDNF, HSPA5, SI, BRSK1, SLC7A6, B4GALT6, RCBTB1, OLFML3, CDH1, NSUN7, CCDC183, SLC25A36, CDH17, HOOK3, SMARCA1,
LL0XNC01-131B10.2, EBF4, PITX2, FLRT2, OTX2, TDP2, RBP2, PRDX4, SEMA6A, CNOT11, OVOL1, CXCL17, SKP2, REEP1, SURF4, UGT8, HTR1E, RP5-1187M17.10, BIN1, RFX6, GGT3P, TMEM164, RP11-420K14.1, CLDN18, LRATD1,
NECTIN2, CACHD1, ZNF165, KLHL13, ALPK3, HYOU1, TRNP1, ATOH1, CRELD1, JADE3, AC226119.4, FAM220CP, SLC35A2, VN1R51P, UBE2Q2, PDP1, LMTK3, PTPRM, BCORL1, CCDC120, HMGB3P31, IGSF1, BNIP5, MANBA, CALR,
P2RY6, RAB3D, FYRD1, DAGLA, ZIC3, SACK1F, CFC1B, GSN, ZNF223, RCC2P6, OVOL2, PSEN1, TMED9, ARID3B, GAS2L1P2, DDOST, OOSP2, PRSS46P, ZNF826P, SSXP10, KLHL1, APBB1, PKIB, UNC93A, PGM3,
C1QL2, NR6A1, MOB3B, MANF, TRIM6, RP11-366M4.14, MIER3, STT3A, CTPS2, RPN2, TOP6BL, DNAJB11, PVR, CANX, SLC44A3, RP11-560L11.1, PRKCSH, GAL3ST3, OR8Q1P, AFDN, CLCA1, NAP1L4P1, LCN9, DOCK3, CTD-2331H12.5,
ZMYM3, B4GALT4, TBC1D3K, LHFPL2, VRTN, CATSPERG, GGTLC5P, MAP3K9, VAT1, PACSIN2, DSC2, CHGA, CCKBR, ATP1B1, USP46, PAPSS1, RP1-4G17.5, TNFRSF10B, CAPN14, GATA5, PI4KAP2, TFCP2L1, GBF1, TMEM207, ZNF160,
STT3B, GVINP2, HNRNPA1P64, TCEAL9, SLC9A6, CDC42BPG, DOK4, FABP6, TMEM229A, CTD-2224J9.8, C1orf116, TLN2, USP11, ARID3A, CRYBG2, ATP2A2, SUCO, EPHB3, KPNA3, KDM5C, GJA1, ZDHHC9, TMEM50B, GNS, TRPV6,
MARCKS, MFSD6L, ATP7B, OR4E1, TCAF1, ALDH18A1, MAGED2, LLGL1, OSBPL2, MFGE8, CNKSR1, SLC9A7, ARHGAP8, ZNF558, ZSCAN12P1, SOAT2, OCRL, CAMK2D, ACE2, TMEM51, PRSS16, IGF2BP2, GATA6, DRAXINP1, TRIM71,
MERTK, TOP3B, VCAN, SLC26A3, ASXL1, ASB12, SLIT3, ENC1, RPS6KA3, RAB3B, FAM174B, MIA-RAB4B, KLB, PGAP6, INSM1, HIC2, PRDX1, STK39, UNC13C, ATP9A, GPR160, ENPP7P9, RAB17, ASRGL1, FZD5
